# detection of chemical stimulus involved in sensory perception of sweet taste

Organism: Canis lupus familiaris
Source: Gene Ontology annotations
Aspect: biological process
Evidence codes: IEA electronic annotation

The series of events required for a sweet taste stimulus to be received and converted to a molecular signal.

Genes annotated directly (2):
- TAS1R2 (taste 1 receptor member 2): involved in, IEA
- TAS1R3 (taste 1 receptor member 3): involved in, IEA

Identifier: GO:0001582
Synonyms: perception of sweet taste, detection of chemical stimulus; perception of sweet taste, sensory transduction of chemical stimulus; sensory detection of chemical stimulus during perception of sweet taste; sensory detection of sweet taste; sensory transduction of chemical stimulus during perception of sweet taste; sensory transduction of sweet taste
Parent terms: is a detection of chemical stimulus involved in sensory perception of taste; part of sensory perception of sweet taste
